TWIST1 (twist family bHLH transcription factor 1)
Homo sapiens, ChEA3 tissue library, colon

Content: genes co-expressed with the factor in samples of this tissue

Co-expressed genes (300):
ADAMTS2 PCOLCE PI15 COL5A2 COL5A1 COL15A1 COL3A1 COL7A1 COL5A3 ADAMTS12 EDNRA ANGPTL2 SCARF2 IL33 COL6A3 GAS1 AVPR1A HEYL PDGFRB TG RP4-641G12.3 COL1A2 EGFL6 FAM20C MMP2
PRRX1 EVA1B KIRREL1 CHN1 PLA2G4A PTGES COL27A1 IL6 SH3PXD2B COL6A2 RP11-46B11.2 LMCD1 ARSI NOTCH3 MAGEA11 ADAMTS9 CSF3 ADGRA2 FSTL1 LOXL2 MAP9 ASIC5 SYDE1 RAB31 IGFBP7
ADAMTS14 GPR176 BGN COL6A1 PELO CHRDL2 NAP1L5 SELE COL1A1 RP11-388E23.3 HSPA13 CCN4 HAS1 WNT5A RP11-498D10.8 RHOQ COL18A1 SLFN12 CTHRC1 SELP MMP9 FBLN2 TRPC6 FAP SPARC
GFPT2 CHSY1 EFEMP2 FAM167A RIPOR3 KIFC3 CHI3L2 TNC NOTCH4 CFAP184 CSGALNACT2 OLFML2B SH3RF3 RP11-108F13.2 MARCO RIMKLBP1 PTPRM NANOS3 CYP2A7 FMO9P TPBG MYO1B TPO TWIST2 CXCL11
FBXO47 FRG1FP ANKRD34A LHFPL6 RBBP9 FGF7 EN1 DCBLD1 CCL18 SPINK6 C1S MRC2 B3GNT9 ADAMTS1 PLEKHG2 MEDAG PCDHA6 NFATC4 TMEM267 MMP14 MMP19 TSHZ3 HTRA3 PRSS23 AC009237.16
RAB13 HIF1A SOCS3 RP11-542C16.2 IL1R1 NPTX2 TDO2 MSC ANTXR1 VSTM2L AEBP1 FBLN5 EIF1P3 MXRA8 C11orf96 EGFLAM SUGT1P2 CD248 CLUL1 RXFP3 TMEM158 GAS2L1 ZNF469 EHD3 GLT8D2
GASK1B CFAP144P2 CTD-3035D6.1 ADM RP11-231P20.6 RBMS1 ADGRL2 EIF5AP2 IGHG2 KCNJ8 OSMR RAB34 DLC1 FAM178B IL24 CD276 HOXD12 IGDCC4 DZIP1 EVA1A CLMP IGFBP4 SLC35G2 LUM C1QTNF1
KLF7 LAMC3 LAMC1 PFKFB3 ZNF628 ALPK2 AC098614.2 TPM4 CH17-385C13.2 TMPRSS11BNL AC093787.1 AKR1B1 CXCL1 CFH RP11-101E3.5 THBD COL12A1 GLIS3 NNMT AC009238.8 FBXL9P HTRA1 ITPRIP HAPLN3 DPYSL3
STEAP4 ELL2 IGHG3 ROM1 MAPKAPK2 SULF1 RP11-51L5.5 STC1 PLA2G5 FGD1 IGHG4 IL18R1 CD163 GPX8 CLEC11A PALM2AKAP2 PTGFR NFIL3 ZFAND5 MRPL9 CCDC3 SH3TC1 DDO MMP1 MASP1
SNAI2 DCLK3 CHST2 CHI3L1 FILIP1L AOC4P RAD51AP2 RP11-488C13.1 SLC25A27 CDH11 MTND5P13 PPBPP2 LGALS1 HS3ST3A1 THBS2 CERCAM APOLD1 KB-226F1.4 EIF1P4 CAVIN3 DLX3 MEOX1 PCDH17 IRAK3 CXCL2
RP13-16H11.9 ACSL4 LHX6 TREM2 RAMP3 HEG1 CCDC102B RAI14 H2BC3 BASP1 GPR68 CPXM1 PDGFRA SYNC ANKRD28 NID2 SPHK1 SLC39A13 CCDC71L EOGT SLED1 AIDA CYGB MMP3 AC009237.17
AC009238.7 H2BC19P CX3CL1 TSEN15 SEMG1 VASN CHPF2 RAMAC CTD-2207O23.12 RP11-281B1.2 PEA15 IFI44 CXCL8 AC007136.1 IRAK2 DPY19L2 NRTN C1R PDLIM4 RARB MXRA5 TMEM119 IGFBP5 SERPINF1 CLEC5A
